# mir-132

Organism: Sus scrofa
Source: miEAA, miRBase Family precursor

microRNAs (2):
ssc-mir-132, ssc-mir-212
